# vacuolar lumen

Organism: Candida albicans SC5314
Source: Gene Ontology annotations
Aspect: cellular component
Evidence codes: IBA biological aspect of ancestor

The volume enclosed within the vacuolar membrane.

Genes annotated directly (1):
- ATG15 (triglyceride lipase): is active in, IBA

Further genes annotated to more specific terms (6):
- CAALFM_C403050CA (Gly-Xaa carboxypeptidase)
- AMS1 (alpha-mannosidase)
- CAALFM_C401830CA (uncharacterized protein)
- SLP3
- APE2 (metallo-aminopeptidase)
- LKH1 (bifunctional aminopeptidase/epoxide hydrolase)

Identifier: GO:0005775
Parent terms: is a intracellular organelle lumen; part of vacuole
Child terms with annotated genes: fungal-type vacuole lumen (6)
